# protein farnesylation (GO:0018343)

Organism: Homo sapiens
Source: miEAA, GO Annotations indirect mature

microRNAs (14):
- hsa-miR-6778-3p
- hsa-miR-3615
- hsa-miR-7153-3p
- hsa-miR-1281
- hsa-miR-6764-5p
- hsa-miR-4705
- hsa-miR-183-5p
- hsa-miR-4726-3p
- hsa-miR-2681-5p
- hsa-miR-16-5p
- hsa-miR-24-3p
- hsa-miR-1915-3p
- hsa-miR-346
- hsa-miR-4485-5p
